Organism: Mus musculus
Source: miEAA, TransmiR Transcription factors precursor

microRNAs (463):
mmu-let-7g, mmu-let-7i, mmu-mir-101a, mmu-mir-101b, mmu-mir-101c, mmu-mir-103-1, mmu-mir-103-2, mmu-mir-106b, mmu-mir-107, mmu-mir-1190, mmu-mir-1198, mmu-mir-1199, mmu-mir-12180, mmu-mir-12186, mmu-mir-12187, mmu-mir-12188, mmu-mir-12191, mmu-mir-12193, mmu-mir-12194, mmu-mir-12197, mmu-mir-12200, mmu-mir-12202, mmu-mir-12203, mmu-mir-12205, mmu-mir-122b,
mmu-mir-124-2, mmu-mir-1249, mmu-mir-126a, mmu-mir-1271, mmu-mir-128-1, mmu-mir-1291, mmu-mir-1306, mmu-mir-135b, mmu-mir-137, mmu-mir-139, mmu-mir-140, mmu-mir-143, mmu-mir-145a, mmu-mir-146b, mmu-mir-147, mmu-mir-148a, mmu-mir-149, mmu-mir-151, mmu-mir-153, mmu-mir-1839, mmu-mir-1843a, mmu-mir-1843b, mmu-mir-185, mmu-mir-186, mmu-mir-188,
mmu-mir-1892, mmu-mir-1893, mmu-mir-1895, mmu-mir-1896, mmu-mir-1898, mmu-mir-1901, mmu-mir-1902, mmu-mir-1904, mmu-mir-191, mmu-mir-1927, mmu-mir-1929, mmu-mir-1930, mmu-mir-1931, mmu-mir-1933, mmu-mir-1938, mmu-mir-193a, mmu-mir-1943, mmu-mir-1945, mmu-mir-1946b, mmu-mir-1947, mmu-mir-1948, mmu-mir-1950, mmu-mir-1951, mmu-mir-1955, mmu-mir-1958,
mmu-mir-1960, mmu-mir-1962, mmu-mir-1964, mmu-mir-1966, mmu-mir-1967, mmu-mir-1968, mmu-mir-1970b, mmu-mir-1970c, mmu-mir-1981, mmu-mir-1983, mmu-mir-1b, mmu-mir-204, mmu-mir-207, mmu-mir-218-1, mmu-mir-218-2, mmu-mir-219a-1, mmu-mir-219c, mmu-mir-23b, mmu-mir-24-1, mmu-mir-25, mmu-mir-26a-2, mmu-mir-26b, mmu-mir-27b, mmu-mir-2861, mmu-mir-28a,
mmu-mir-301a, mmu-mir-3057, mmu-mir-3058, mmu-mir-3060, mmu-mir-3064, mmu-mir-3066, mmu-mir-3067, mmu-mir-3069, mmu-mir-3075, mmu-mir-3077, mmu-mir-3081, mmu-mir-3082, mmu-mir-3083b, mmu-mir-3084-1, mmu-mir-3084-2, mmu-mir-3086, mmu-mir-3087, mmu-mir-3088, mmu-mir-3092, mmu-mir-3094, mmu-mir-3095, mmu-mir-3097, mmu-mir-30c-1, mmu-mir-30d, mmu-mir-30e,
mmu-mir-3101, mmu-mir-3103, mmu-mir-3106, mmu-mir-3108, mmu-mir-3109, mmu-mir-32, mmu-mir-320, mmu-mir-330, mmu-mir-331, mmu-mir-339, mmu-mir-340, mmu-mir-342, mmu-mir-345, mmu-mir-3473a, mmu-mir-3473c, mmu-mir-3473d, mmu-mir-3473e, mmu-mir-3473f, mmu-mir-3473g, mmu-mir-3474, mmu-mir-3569, mmu-mir-3572, mmu-mir-3618, mmu-mir-362, mmu-mir-3960,
mmu-mir-3964, mmu-mir-423, mmu-mir-425, mmu-mir-455, mmu-mir-466f-1, mmu-mir-466f-2, mmu-mir-466f-4, mmu-mir-466j, mmu-mir-466m, mmu-mir-486a, mmu-mir-486b, mmu-mir-488, mmu-mir-489, mmu-mir-491, mmu-mir-500, mmu-mir-501, mmu-mir-5046, mmu-mir-5098, mmu-mir-5100, mmu-mir-5101, mmu-mir-5103, mmu-mir-5104b, mmu-mir-5113, mmu-mir-5122, mmu-mir-5123,
mmu-mir-5126, mmu-mir-5130, mmu-mir-5131, mmu-mir-5132, mmu-mir-5133, mmu-mir-5134, mmu-mir-5135, mmu-mir-5136, mmu-mir-532, mmu-mir-546, mmu-mir-5615-1, mmu-mir-5616, mmu-mir-5617, mmu-mir-5618, mmu-mir-5619, mmu-mir-5620, mmu-mir-5621, mmu-mir-5623, mmu-mir-5624, mmu-mir-5625, mmu-mir-5627, mmu-mir-5709, mmu-mir-5710, mmu-mir-574, mmu-mir-6236,
mmu-mir-6241, mmu-mir-6345, mmu-mir-6353, mmu-mir-6359, mmu-mir-6369, mmu-mir-6371, mmu-mir-6372, mmu-mir-6374, mmu-mir-6387, mmu-mir-6391, mmu-mir-6400, mmu-mir-6402, mmu-mir-6407, mmu-mir-6418, mmu-mir-6516, mmu-mir-653, mmu-mir-6538, mmu-mir-6539, mmu-mir-6540, mmu-mir-6541, mmu-mir-6546, mmu-mir-664, mmu-mir-669b, mmu-mir-669d, mmu-mir-669e,
mmu-mir-669f, mmu-mir-669l, mmu-mir-678, mmu-mir-686, mmu-mir-687, mmu-mir-688, mmu-mir-6896, mmu-mir-6897, mmu-mir-6898, mmu-mir-6900, mmu-mir-6901, mmu-mir-6902, mmu-mir-6904, mmu-mir-6905, mmu-mir-6907, mmu-mir-6908, mmu-mir-6909, mmu-mir-6911, mmu-mir-6912, mmu-mir-6913, mmu-mir-6914, mmu-mir-6915, mmu-mir-6916, mmu-mir-6917, mmu-mir-6918,
mmu-mir-6919, mmu-mir-692-1, mmu-mir-6920, mmu-mir-6921, mmu-mir-6922, mmu-mir-6925, mmu-mir-6926, mmu-mir-6928, mmu-mir-6929, mmu-mir-693, mmu-mir-6930, mmu-mir-6931, mmu-mir-6932, mmu-mir-6933, mmu-mir-6937, mmu-mir-6938, mmu-mir-6939, mmu-mir-694, mmu-mir-6940, mmu-mir-6941, mmu-mir-6942, mmu-mir-6943, mmu-mir-6945, mmu-mir-6946, mmu-mir-6947,
mmu-mir-6948, mmu-mir-695, mmu-mir-6950, mmu-mir-6951, mmu-mir-6952, mmu-mir-6953, mmu-mir-6954, mmu-mir-6955, mmu-mir-6958, mmu-mir-6959, mmu-mir-6962, mmu-mir-6963, mmu-mir-6964, mmu-mir-6965, mmu-mir-6966, mmu-mir-6967-1, mmu-mir-697, mmu-mir-6970, mmu-mir-6971, mmu-mir-6973a, mmu-mir-6973b, mmu-mir-6976, mmu-mir-6978, mmu-mir-6979, mmu-mir-698,
mmu-mir-6980, mmu-mir-6984, mmu-mir-6985, mmu-mir-6986, mmu-mir-6988, mmu-mir-6989, mmu-mir-6990, mmu-mir-6991, mmu-mir-6992, mmu-mir-6993, mmu-mir-6994, mmu-mir-6995, mmu-mir-6997, mmu-mir-6998, mmu-mir-6999, mmu-mir-700, mmu-mir-7000, mmu-mir-7002, mmu-mir-7003, mmu-mir-7006, mmu-mir-7008, mmu-mir-7009, mmu-mir-701, mmu-mir-7011, mmu-mir-7012,
mmu-mir-7013, mmu-mir-7015, mmu-mir-7016, mmu-mir-7017, mmu-mir-7019, mmu-mir-702, mmu-mir-7020, mmu-mir-7021, mmu-mir-7022, mmu-mir-7023, mmu-mir-7024, mmu-mir-7025, mmu-mir-7026, mmu-mir-7027, mmu-mir-7028, mmu-mir-7029, mmu-mir-7030, mmu-mir-7031, mmu-mir-7032, mmu-mir-7033, mmu-mir-7034, mmu-mir-7036b, mmu-mir-7037, mmu-mir-7038, mmu-mir-7039,
mmu-mir-7040, mmu-mir-7041, mmu-mir-7042, mmu-mir-7044, mmu-mir-7046, mmu-mir-7047, mmu-mir-7048, mmu-mir-705, mmu-mir-7051, mmu-mir-7052, mmu-mir-7055, mmu-mir-7056, mmu-mir-7057, mmu-mir-7061, mmu-mir-7063, mmu-mir-7064, mmu-mir-7065, mmu-mir-7068, mmu-mir-7069, mmu-mir-7070, mmu-mir-7071, mmu-mir-7073, mmu-mir-7074, mmu-mir-7075, mmu-mir-7077,
mmu-mir-7078, mmu-mir-7080, mmu-mir-7081, mmu-mir-7083, mmu-mir-7084, mmu-mir-7085, mmu-mir-7087, mmu-mir-7088, mmu-mir-7089, mmu-mir-709, mmu-mir-7090, mmu-mir-7116, mmu-mir-7117, mmu-mir-7119, mmu-mir-713, mmu-mir-718, mmu-mir-719, mmu-mir-721, mmu-mir-7212, mmu-mir-7219, mmu-mir-7231, mmu-mir-7235, mmu-mir-7237, mmu-mir-7239, mmu-mir-7243,
mmu-mir-744, mmu-mir-7578, mmu-mir-759, mmu-mir-760, mmu-mir-761, mmu-mir-762, mmu-mir-763, mmu-mir-7646, mmu-mir-7647, mmu-mir-7648, mmu-mir-7650, mmu-mir-7651, mmu-mir-7654, mmu-mir-7657, mmu-mir-7658, mmu-mir-7659, mmu-mir-7660, mmu-mir-7663, mmu-mir-7664, mmu-mir-7665, mmu-mir-7666, mmu-mir-7667, mmu-mir-7669, mmu-mir-7670, mmu-mir-7672,
mmu-mir-7674, mmu-mir-7675, mmu-mir-7676-1, mmu-mir-7676-2, mmu-mir-7677, mmu-mir-7682, mmu-mir-7a-1, mmu-mir-7b, mmu-mir-804, mmu-mir-8090, mmu-mir-8092, mmu-mir-8093, mmu-mir-8095, mmu-mir-8097, mmu-mir-8098, mmu-mir-8101, mmu-mir-8102, mmu-mir-8103, mmu-mir-8104, mmu-mir-8105, mmu-mir-8106, mmu-mir-8107, mmu-mir-8108, mmu-mir-8109, mmu-mir-8112,
mmu-mir-8114, mmu-mir-8118, mmu-mir-8120, mmu-mir-872, mmu-mir-873a, mmu-mir-876, mmu-mir-877, mmu-mir-879, mmu-mir-9-3, mmu-mir-93, mmu-mir-9768, mmu-mir-9769, mmu-mir-9b-3

microRNA set: Kdm4c
